response to aldosterone
Bos taurus, Gene Ontology annotations

Any process that results in a change in state or activity of a cell or an organism (in terms of movement, secretion, enzyme production, gene expression, etc.) as a result of an aldosterone stimulus.

Identifier: GO:1904044
Parent terms: is a response to mineralocorticoid; is a response to alcohol; is a response to ketone
Aspect: biological process
Evidence codes: IEA electronic annotation

Genes annotated directly (2):
- A0AAA9TJD5: involved in, IEA
- WNK4 (WNK lysine deficient protein kinase 4): involved in, IEA
